beta-mannosidase activity
Caenorhabditis elegans, Gene Ontology annotations

Catalysis of the hydrolysis of terminal, non-reducing beta-D-mannose residues in beta-D-mannosides.

Identifier: GO:0004567
Parent terms: is a mannosidase activity
Aspect: molecular function
Evidence codes: IBA biological aspect of ancestor; IEA electronic annotation

Genes annotated directly (1):
- C33G3.4 (putative beta-mannosidase): enables, IEA; IBA
